Gene set: endothelium development
Species: Homo sapiens
Database: Harmonizome dataset GO Biological Process Annotations 2025
Description: The process whose specific outcome is the progression of an endothelium over time, from its formation to the mature structure. Endothelium refers to the layer of cells lining blood vessels, lymphatics, the heart, and serous cavities, and is derived from bone marrow or mesoderm. Corneal endothelium is a special case, derived from neural crest cells. (Gene Ontology, GO_0003158)
Link: http://amigo.geneontology.org/amigo/term/GO:0003158
Set type: biological process
Association: gene-biological process associations from curated gene annotations
Measurement: association by literature curation

Genes (13):
- JAG1 (jagged canonical Notch ligand 1)
- CD34 (CD34 molecule)
- SCUBE1 (signal peptide, CUB domain and EGF like domain containing 1)
- KRIT1 (KRIT1 ankyrin repeat containing)
- FSTL1 (follistatin like 1)
- KDM6B (lysine demethylase 6B)
- SETSIP (SET like protein)
- EDF1 (endothelial differentiation related factor 1)
- PECAM1 (platelet and endothelial cell adhesion molecule 1)
- CCM2 (CCM2 scaffold protein)
- MESP1 (mesoderm posterior bHLH transcription factor 1)
- PDCD10 (programmed cell death 10)
- KDR (kinase insert domain receptor)
